regulation of phosphatidylinositol 3-kinase signaling
Danio rerio, FishEnrichr library Phenotype GeneRIF Predicted zscore

Set type: genes predicted for the term from their co-expression with genes already linked to it

Genes (75):
ednraa, ntn2, klf6a, socs3a, hapln1a, hspa12b, lbx2, f10, hes1, sox9a, macf1a, fn1b, pdgfrb, myo5b, col1a1b, cdon, tbx2b, yap1, adgra2, col12a1b, piezo1, lrp5, il6st, myo1b, adgrg6,
kank2, ccdc80, plxnb2a.1, ctsk, myo1cb, met, foxo4, serpine1, myh10, creb3l2, sdc2, fosl2, tgfb3, kremen1, ldb2a, kitlga, acvrl1, smad1, fgfr2, pdgfra, erbb2, mmp14b, dpt, foxo1a, dio2,
itgb1a, myo1ea, itga8, sox5, tgfb1a, pkd2, zbtb4, angptl2b, nes, csrp1a, gna12a, mmp2, ltbp3, itgav, scube3, mmp14a, mmp11a, cyp26b1, runx1, igf2b, isl1a, flncb, jag1b, prdm5, fzd2
